MIS12
Homo sapiens, miEAA, NPInter mature

microRNAs (29):
hsa-miR-30a-3p, hsa-miR-518a-3p, hsa-miR-30b-3p, hsa-miR-195-3p, hsa-miR-32-3p, hsa-miR-363-3p, hsa-miR-527, hsa-miR-3161, hsa-miR-30d-3p, hsa-miR-16-2-3p, hsa-miR-942-5p, hsa-miR-92b-3p, hsa-miR-25-3p, hsa-miR-92a-1-5p, hsa-miR-125b-2-3p, hsa-miR-205-3p, hsa-miR-148b-3p, hsa-miR-148a-3p, hsa-miR-96-3p, hsa-miR-450b-3p, hsa-miR-335-3p, hsa-miR-889-3p, hsa-miR-526b-3p, hsa-miR-616-3p, hsa-miR-367-3p,
hsa-miR-16-1-3p, hsa-miR-30c-1-3p, hsa-miR-4317, hsa-miR-30e-3p
